Pathway: polyol pathway
Species: Homo sapiens
Database: Rat Genome Database Pathway Ontology annotations
Description: The polyol pathway is triggered by excess glucose which is reduced to sorbitol in the first step which requires NADPH as a cofactor. Sorbitol is eventually converted to fructose. Sorbitol, which is membrane impermeable and metabolites of fructose which can lead to the production of AGEs (advance glycation endproduct), along with other pathways affected by a hyperglycemic state are thought to be associated with the pathophysiology of diabetic retinopathy. The intermediate sorbitol in the pathway is a sugar alcohol; sugar alcohols are a class of polyols - alcohol molecules with multiple hydroxyl groups.
Identifier: PW:0001520
Parent terms: is a carbohydrate metabolic pathway; is a glucose reduction pathway
Evidence codes: ISO sequence orthology

Genes annotated directly (1):
- AKR1B1 (aldo-keto reductase family 1 member B): ISO PMID:11370705
